Organism: Xenopus tropicalis
Source: Gene Ontology annotations
Aspect: biological process
Evidence codes: IBA biological aspect of ancestor; ISS sequence or structural similarity

Genes annotated directly (2):
- npsr1 (neuropeptide S receptor 1): involved in, IBA
- aplnr (apelin receptor): acts upstream of or within, ISS

GO term: positive regulation of release of sequestered calcium ion into cytosol
Any process that activates or increases the frequency, rate or extent of the release into the cytosolic compartment of calcium ions sequestered in the endoplasmic reticulum or mitochondria.
Identifier: GO:0051281
Synonyms: positive regulation of cytosolic release of sequestered calcium ion (Ca2+); positive regulation of cytosolic release of stored calcium ion (Ca2+); positive regulation of release of stored calcium ion (Ca2+) into cytosol; up regulation of release of sequestered calcium ion into cytosol; up-regulation of release of sequestered calcium ion into cytosol; upregulation of release of sequestered calcium ion into cytosol
Parent terms: is a regulation of release of sequestered calcium ion into cytosol; is a positive regulation of calcium ion transmembrane transport
Regulates: positively regulates release of sequestered calcium ion into cytosol
